Organism: Mus musculus
Source: miEAA, GO Annotations indirect mature

microRNAs (137):
mmu-miR-101a-3p, mmu-miR-101b-3p, mmu-miR-106a-5p, mmu-miR-10b-5p, mmu-miR-1192, mmu-miR-1195, mmu-miR-1199-5p, mmu-miR-124-3p, mmu-miR-129-1-3p, mmu-miR-129-2-3p, mmu-miR-129-5p, mmu-miR-130a-3p, mmu-miR-132-3p, mmu-miR-133a-3p, mmu-miR-135a-5p, mmu-miR-136-5p, mmu-miR-140-5p, mmu-miR-145a-5p, mmu-miR-149-5p, mmu-miR-155-5p, mmu-miR-15a-5p, mmu-miR-15b-5p, mmu-miR-16-5p, mmu-miR-17-5p, mmu-miR-181a-5p,
mmu-miR-183-5p, mmu-miR-1896, mmu-miR-1903, mmu-miR-1907, mmu-miR-1927, mmu-miR-1930-5p, mmu-miR-195a-5p, mmu-miR-1964-5p, mmu-miR-196a-5p, mmu-miR-1971, mmu-miR-1981-5p, mmu-miR-19a-3p, mmu-miR-1a-3p, mmu-miR-200a-3p, mmu-miR-200b-3p, mmu-miR-204-5p, mmu-miR-206-3p, mmu-miR-20a-5p, mmu-miR-210-3p, mmu-miR-212-5p, mmu-miR-21a-3p, mmu-miR-22-3p, mmu-miR-223-3p, mmu-miR-23b-3p, mmu-miR-24-3p,
mmu-miR-26a-5p, mmu-miR-27b-3p, mmu-miR-297a-5p, mmu-miR-298-5p, mmu-miR-301b-3p, mmu-miR-3059-5p, mmu-miR-3064-5p, mmu-miR-3069-5p, mmu-miR-3073a-5p, mmu-miR-3074-5p, mmu-miR-3082-5p, mmu-miR-3085-3p, mmu-miR-3089-5p, mmu-miR-3093-5p, mmu-miR-3098-3p, mmu-miR-30e-5p, mmu-miR-3102-3p, mmu-miR-322-5p, mmu-miR-324-3p, mmu-miR-329-3p, mmu-miR-340-5p, mmu-miR-344d-3p, mmu-miR-344e-3p, mmu-miR-3470a, mmu-miR-3473c,
mmu-miR-34a-5p, mmu-miR-34b-5p, mmu-miR-34c-5p, mmu-miR-362-3p, mmu-miR-362-5p, mmu-miR-376b-3p, mmu-miR-3971, mmu-miR-410-3p, mmu-miR-425-5p, mmu-miR-433-3p, mmu-miR-449a-5p, mmu-miR-449b, mmu-miR-449c-5p, mmu-miR-451a, mmu-miR-466a-3p, mmu-miR-466d-3p, mmu-miR-466d-5p, mmu-miR-466f-3p, mmu-miR-466i-3p, mmu-miR-466i-5p, mmu-miR-466k, mmu-miR-466l-3p, mmu-miR-466l-5p, mmu-miR-466m-3p, mmu-miR-466n-5p,
mmu-miR-466o-3p, mmu-miR-467f, mmu-miR-470-5p, mmu-miR-471-3p, mmu-miR-488-3p, mmu-miR-491-5p, mmu-miR-495-3p, mmu-miR-497a-5p, mmu-miR-503-5p, mmu-miR-5101, mmu-miR-511-5p, mmu-miR-5110, mmu-miR-5113, mmu-miR-532-5p, mmu-miR-539-5p, mmu-miR-540-3p, mmu-miR-541-5p, mmu-miR-592-5p, mmu-miR-665-3p, mmu-miR-669f-3p, mmu-miR-669m-3p, mmu-miR-669n, mmu-miR-683, mmu-miR-684, mmu-miR-686,
mmu-miR-696, mmu-miR-703, mmu-miR-709, mmu-miR-712-5p, mmu-miR-741-3p, mmu-miR-758-3p, mmu-miR-759, mmu-miR-7a-1-3p, mmu-miR-7a-2-3p, mmu-miR-7b-5p, mmu-miR-804, mmu-miR-9-5p

microRNA set: adult locomotory behavior (GO:0008344)
